Organism: Homo sapiens
Source: miEAA, miRPathDB Reactome mature

microRNAs (42):
- hsa-miR-184
- hsa-miR-182-5p
- hsa-miR-433-3p
- hsa-miR-30c-5p
- hsa-miR-106b-5p
- hsa-miR-6716-5p
- hsa-miR-34a-3p
- hsa-miR-93-5p
- hsa-miR-223-3p
- hsa-miR-181b-5p
- hsa-miR-3939
- hsa-miR-17-5p
- hsa-miR-33a-5p
- hsa-miR-92a-3p
- hsa-miR-128-1-5p
- hsa-miR-138-5p
- hsa-miR-6730-5p
- hsa-miR-493-3p
- hsa-miR-6822-5p
- hsa-miR-4643
- hsa-miR-6750-5p
- hsa-miR-20a-5p
- hsa-miR-574-3p
- hsa-miR-2681-5p
- hsa-miR-20b-5p
- hsa-miR-6826-5p
- hsa-miR-18a-5p
- hsa-miR-106a-5p
- hsa-miR-466
- hsa-miR-656-3p
- hsa-miR-6772-3p
- hsa-miR-128-2-5p
- hsa-miR-130a-3p
- hsa-miR-130b-3p
- hsa-miR-6069
- hsa-miR-519d-3p
- hsa-miR-483-3p
- hsa-miR-15b-5p
- hsa-let-7e-5p
- hsa-miR-554
- hsa-miR-6757-5p
- hsa-miR-22-3p

microRNA set: Circadian Clock
